# PRDM13 (PR/SET domain 13)

Organism: Homo sapiens
Source: ChEA3 tissue library, breast
Content: genes co-expressed with the factor in samples of this tissue

Co-expressed genes (300):
KRT2, RP5-967N21.2, RPL7P34, HPCA, MYBPC2, GAPDHS, OR2T7, RP11-492O8.1, OR1J1, GLDCP1, APOBEC1, PPP1R10P1, TAS2R16, RP11-769N21.2, CNN2P7, PIGQP1, RP11-552J9.11, CT47B1, OR52E8, TBC1D21, RP11-564H18.1, PRMT8, OR1B1, IGKV2-38, RP4-614C10.5,
AC079112.1, MTND4P3, SIGLEC26P, RP11-407A16.1, RP1-232L24.5, RP11-165D20.1, IGKV2-19, IGKV3OR2-5, SFTPA3P, IGHV3-76, OR9I1, COX6CP11, OR6C74, KRTAP5-3, VN1R70P, GS1-542M4.3, KRTAP9-9, COX6CP3, AC010975.2, AC068287.1, KRT8P50, PA2G4P1, ZNF788P, CTD-2028E8.1, KRTAP4-4,
KRTAP9-4, MAGEB6B, PPP3R2, BDH2P1, UQCRHP4, RP11-18M17.1, BP-2168N6.1, CTB-179I1.3, OR10R1P, RP4-666O22.3, RP1-192P9.1, GLB1L2, CDRT15P14, MROH2B, OR52I2, RP11-178C3.7, CTD-2319I12.9, RP11-583F24.4, RP11-38O23.7, RP11-215C7.3, CLDN25, NPBWR1, OR5T1, AC093106.4, KCND3,
RP1-154J13.2, RP11-305E17.4, OR4L1, RP1-20N18.4, RP11-541M12.3, OR5BB1P, CTD-2194F4.2, MTND4P10, RP11-814M22.2, VN1R67P, PPIAL4E, OVOL2, IGLVIV-53, OR4F28P, RP11-10F11.4, RPS26P56, RP11-464I4.1, AF213884.1, KNOP1P3, XCL2, OR1Q1, URAD, DEFB118, RP13-147D17.1, RP11-375N15.1,
TAAR3P, PNPT1, RPL7P31, NMNAT1P5, ART2BP, TAS2R9, PPP2R2DP1, PKMP4, AJAP1, PHF7, AC016894.1, CBL, FAM47B, SOX1, FAM90A23, HNRNPFP1, RPS3P2, RP11-498E11.2, ALPI, H2AC11, ARHGAP25, PEX12P1, WNT4, MTND5P8, CTD-2616J11.15,
UBE2NP1, AC004006.2, MSRB1P1, KRT18P58, QTRT1, KRT18P54, C16orf78, TRAV3, RP11-552J9.1, POM121L2, SRGAP3, TMPPE, RP11-583F24.3, OR1L3, CTD-2522B17.8, RP11-255A11.4, RP11-28O3.1, RP13-88F20.1, AC087762.1, HADHAP1, RP11-527L4.9, ABHD17AP6, EXOC5P1, KRT125P, TRIM80P,
ZWILCH, CH507-216K13.1, OR10G6, GRAMD4P4, OR1L1, LAPTM4BP1, RP11-471G13.2, RP11-344N17.15, ZNF366, TRIM51BP, RPS3AP3, SLC25A38P1, C2orf69P1, PIK3R6, SPRR2F, RP11-321E2.5, VN1R5, RP11-747H12.1, CCDC60, RP11-46I8.4, IGKV2D-38, OTX2, EEF1DP6, OR2T4, IGHV3-33-2,
CT47A11, NKAIN1P1, NDUFB4P5, ELMO2P1, GHC-602D8.2, RP11-147I11.1, FAM166AP5, HMGB1P18, OR7L1P, KLK13, PCOTH, RP11-384B12.3, RP11-571M6.15, RP11-369K17.2, RP11-125A15.3, HMGN1P28, RP11-404K5.3, AC000078.5, ENPP7P12, RP11-154P18.2, RAC1P5, RP11-459O16.7, ACSM5P1, OR52Z1, IGHVIII-76-1,
RP13-130D24.1, RP11-6K23.1, LKAAEAR1, PRSS50, ISLR2, PRDX4P1, CIR1P3, LINC00265-2P, RP11-126O22.11, SLC9B1P1, TAS2R8, RP11-409C19.2, AC007389.2, RP11-552J9.9, RP11-693I21.1, CTD-2571L23.9, MRPS21P8, RP13-347D8.7, PRR25, KCNN2, RP11-445P17.5, RP11-285M22.2, RP3-355L5.3, AADACL4, ASS1P10,
RP11-93M12.1, SLC15A5, KRTAP10-1, TOP3BP1, MTND4P33, IGKV2-18, C11orf40, SSU72L5, RP11-308N19.5, DEFB121, AQP7P5, RP11-159H20.3, CEP72, RIT2, RPS26P24, AP000435.3, VAX1, OPN1MW2, OR4A41P, NPIPB7, RP1-223D17.1, RPL31P20, RPL23AP80, MROH5, RP11-206F17.2,
SRD5A1P1, OR52E5, RP11-504E21.1, BX004987.1, NDUFA12P1, RP11-6L6.2, KRTAP4-12, AKR1B10P2, RP13-77O11.8, SSX15P, FDPSP6, NMNAT1P4, FAM27E3, LILRA4, KRT16P4, USP9YP3, S100PBP, AC009474.1, L34079.2, SAGE2P, PRMT7, RP11-301M17.1, CRYGFP, FEM1AP3, KCNC1,
ARIH2P1, AC092162.2, FOXK2, GPRASP1, RCVRN, RP11-294C11.3, SPAM1, KRTAP11-1, RP11-115N12.1, BNIP3P20, CHMP4A, AC007064.29, DGKK, SPRR2B, AC003958.1, KRT41P, AC004062.2, RP11-126O22.2, RP1-321E8.5, LCN15, LRRC53, CTD-2613O8.1, CFAP65, RP11-87N24.1, HSPA8P17
